Rothmund-Thomson syndrome
Mus musculus, Alliance of Genome Resources disease annotations

A skin disease characterized by poikiloderma, congenital bone defects, and an increased risk of osteosarcoma in childhood and skin cancer later in life that has material basis in homozygous or compound heterozygous mutation in the DNA helicase gene RECQL4 on chromosome 8q24.

Identifier: DOID:2732
Synonyms: congenital poikiloderma; poikiloderma congenitale; poikiloderma congenitale of Rothmund-Thomson; poikiloderma congenitales; poikiloderma of Rothmund Thomson; Rothmund-Thomson poikiloderma
Parent terms: is a syndrome; is a Skin Abnormalities; is a Infant, Newborn, Diseases; is a Genetic Skin Diseases; is a DNA Repair-Deficiency Disorders
Child terms with annotated genes: rapadilino syndrome (1)
Evidence codes: IEA electronic annotation; TAS traceable author statement

Associated genes (3):
- Recql4 (RecQ protein-like 4): implicated, TAS (Recql4<tm1.1Brle>) PMID:25556649; TAS (Recql4<tm1Glu>) PMID:15703196; TAS (Recql4<tm1Abe>) PMID:12915449 | implicated via orthology, IEA based on RECQL4 (Hsa)
- Anapc1 (anaphase promoting complex subunit 1): implicated via orthology, IEA based on ANAPC1 (Hsa)
- Cript (cysteine-rich PDZ-binding protein): implicated via orthology, IEA based on CRIPT (Hsa)
